Phenotype: trunk (part 1 of 3)
Species: Danio rerio
Database: ZFIN single-gene phenotypes, by affected structure or process
Description: Organism subdivision which is the part of the body posterior to the head and anterior to the post-vent region.
Identifier: ZFA:0001115
Parent terms: is a anatomical entity; is a organism subdivision
Child terms with annotated genes: somite (642); precaudal vertebra (24); coelom (37); trunk vasculature (587)
Aspect: zebrafish anatomy
Further genes annotated only to more specific terms: 898

Genes whose perturbation gives this phenotype (807):
- abcc4: (curved ventral) abcc4<zf560/zf560> ZDB-PUB-140901-1
- abcc6a (ATP binding cassette subfamily C member 6a): (kinked) abcc6a<zf3475/zf3475> (AB) ZDB-PUB-210103-1; (curved) abcc6a<zf3475/zf3475> (AB) ZDB-PUB-210103-1; (curved) WT + MO1-abcc6a ZDB-PUB-100719-4; 1 more
- abrab (actin binding Rho activating protein b): (curved) li1Tg + MO1-abrab ZDB-PUB-130905-7
- acd (ACD shelterin complex subunit and telomerase recruitment factor): (apoptotic) WT + MO1-acd ZDB-PUB-110214-36
- ada2b: (neutrophil increased amount) ump5Tg/ump5Tg + CRISPR1-ada2b + CRISPR2-ada2b ZDB-PUB-240523-11
- adarb1a (adenosine deaminase RNA specific B1a): (apoptotic process increased process quality) WT + MO2-adarb1a ZDB-PUB-140514-8; (apoptotic process increased process quality) WT + MO1-adarb1a ZDB-PUB-140514-8
- adgra2: (pigment cell irregular spatial pattern) adgra2<ulb13/ulb13> ZDB-PUB-220602-17; (neuron decreased distribution) adgra2<w192/w192> ZDB-PUB-150904-24; (dorsal root ganglion spatial pattern) adgra2<ulb13/ulb13>; w61Tg/w61Tg ZDB-PUB-220602-17; 5 more
- admp: (decreased size) WT + MO2-admp ZDB-PUB-011217-13; (morphology) WT + MO2-admp ZDB-PUB-011217-13; (increased size) WT + MO1-admp ZDB-PUB-011203-1
- adrb1: (curved) WT + MO1-adrb1 ZDB-PUB-090629-12; (curved ventral) TU + MO3-adrb1 + MO4-tp53 ZDB-PUB-210210-3
- adrb2b: (curved ventral) TU + MO3-adrb2b + MO4-tp53 ZDB-PUB-210210-3; (shape) WT + MO1-adrb2b ZDB-PUB-090629-12
- adrb3b: (shape) WT + MO1-adrb3b ZDB-PUB-090629-12
- adss1: (curved) AB + MO2-adss1 ZDB-PUB-160721-2
- adss2l: (necrotic) adssl<hi1433Tg/hi1433Tg> ZDB-PUB-040708-1
- afp4: (curved) WT + MO2-afp4 ZDB-PUB-140712-4
- akap12b: (morphology) AB/TU + MO5-akap12b ZDB-PUB-141224-13; (curved) AB/TU + MO1-akap12b ZDB-PUB-141224-13; (curved) AB/TU + MO5-akap12b ZDB-PUB-141224-13; 3 more
- akt1: (bent) TU + MO1-akt1 ZDB-PUB-130201-5; (bent) TU + MO2-akt1 ZDB-PUB-130201-5
- aldh1l1: (posterior region lacks all parts of type neuromast) WT + MO2-aldh1l1 ZDB-PUB-140513-121; (decreased length) WT + MO2-aldh1l1 ZDB-PUB-140513-121; (curved) WT + MO2-aldh1l1 ZDB-PUB-140513-121
- aldh7a1: (curved) aldh7a1<ot100/ot100> ZDB-PUB-171025-6
- alg13: (immature) AB + MO1-alg13 ZDB-PUB-100105-30; (decreased thickness) AB + MO1-alg13 ZDB-PUB-100105-30
- alkbh3: (curved) AB + MO1-alkbh3 ZDB-PUB-220315-7
- ambra1a: (decreased size) WT + MO1-ambra1a + MO4-tp53 ZDB-PUB-130201-15; (decreased size) WT + MO1-ambra1a ZDB-PUB-130201-15; (curved) AB + MO1-ambra1a ZDB-PUB-200426-25; 1 more
- ambra1b: (decreased size) WT + MO2-ambra1b ZDB-PUB-130201-15; (decreased size) WT + MO1-ambra1b ZDB-PUB-130201-15; (decreased size) WT + MO1-ambra1b + MO4-tp53 ZDB-PUB-130201-15
- anxa6: (curved) AB + MO1-anxa6 ZDB-PUB-120326-2
- ap1g1: (decreased thickness) WT + MO2-ap1g1 ZDB-PUB-170405-7
- ap1g2: (decreased thickness) WT + MO1-ap1g2 ZDB-PUB-170405-7
- apc: (decreased amount) apc<hu745/hu745> ZDB-PUB-170412-6; (decreased amount) TU + MO3-apc ZDB-PUB-170412-6
- apela: (medial region decreased amount) AB + MO1-apela ZDB-PUB-190622-4
- apln: (sprouting angiogenesis disrupted) apln<mu267/mu267>; y1Tg ZDB-PUB-201002-107; (medial region decreased amount) AB + MO1-apln ZDB-PUB-190622-4; (sprouting angiogenesis decreased occurrence) apln<mu267/mu267>; y1Tg ZDB-PUB-201002-107
- aplnra: (medial region decreased amount) AB + MO1-aplnra ZDB-PUB-190622-4
- aplnrb: (sprouting angiogenesis decreased occurrence) aplnrb<mu281/mu281>; y1Tg ZDB-PUB-201002-107; (sprouting angiogenesis disrupted) aplnrb<mu281/mu281>; y1Tg ZDB-PUB-201002-107; (medial region decreased amount) AB + MO1-aplnrb ZDB-PUB-190622-4
- appb: (increased amount) appb<zf3355/zf3355> (AB) ZDB-PUB-200625-3; (deformed) WT + MO3-appb ZDB-PUB-120503-12
- arhgef11: (curved ventral) WT + MO1-arhgef11 ZDB-PUB-070212-15; (curved ventral) WT + MO2-arhgef11 ZDB-PUB-070212-15
- arl13b: (curved ventral) arl13b<hi459Tg/hi459Tg> ZDB-PUB-091120-47; (increased width) WT + MO1-arl13b ZDB-PUB-091120-47
- arl6ip1: (deformed) AB + MO2-arl6ip1 ZDB-PUB-090105-14; (deformed) AB + MO1-arl6ip1 ZDB-PUB-090105-14
- arrb2b: (curved) WT + MO1-arrb2b ZDB-PUB-110613-39
- asah1b: (curved) WT + MO1-asah1b ZDB-PUB-120702-10
- asip1: (ventral surface has fewer parts of type iridophore) asip1<iim08/iim08> ZDB-PUB-190308-8; (ventral surface has extra parts of type melanocyte) asip1<iim08/iim08> ZDB-PUB-190308-8; (ventral surface has fewer parts of type iridophore) asip1<iim08/iim08>; tdl358Et ZDB-PUB-190308-8; 3 more
- asip2b: (melanosome increased area) WT + MO1-asip2b ZDB-PUB-150209-1
- asxl1 (ASXL transcriptional regulator 1): (increased amount) asxl1<zdf34/zdf34> ZDB-PUB-190509-2
- atg13: (bent) atg13<fci500/fci500> ZDB-PUB-211029-5
- atg5: (decreased length) TU + MO1-atg5 ZDB-PUB-111122-13; (decreased length) TU + MO2-atg5 ZDB-PUB-111122-13
- atp1a1a.1: (curved dorsal) atp1a1a.1<hi3475Tg/hi3475Tg> ZDB-PUB-040708-1
- atp2a1: (bent) WT + MO1-atp2a1 ZDB-PUB-041008-10; (bent) atp2a1<mi25i/mi25i> ZDB-PUB-041008-10; (bent) atp2a1<tq206/tq206> ZDB-PUB-041008-10; 1 more
- atp6v0d1: (decreased thickness) atp6v0d1<hi2188bTg/hi2188bTg> ZDB-PUB-040708-1; (decreased pigmentation) atp6v0d1<hi2188bTg/hi2188bTg> ZDB-PUB-040708-1
- atp6v1e1b: (decreased pigmentation) atp6v1e1b<hi577aTg/hi577aTg> ZDB-PUB-040708-1; (decreased thickness) atp6v1e1b<hi577aTg/hi577aTg> ZDB-PUB-040708-1
- atp6v1f: (unpigmented) atp6v1f<hi1988Tg/hi1988Tg> ZDB-PUB-040708-1
- atp6v1h: (curved) atp6v1h<la439/+> ZDB-PUB-170206-6
- aurka: (intrinsic apoptotic signaling pathway by p53 class mediator increased occurrence) WT + MO1-aurka ZDB-PUB-130204-4; (bent) WT + MO1-aurka ZDB-PUB-130204-4
- auts2a: (decreased size) WT + MO1-auts2a ZDB-PUB-130201-20; (decreased size) WT + MO2-auts2a ZDB-PUB-130201-20
- b4galt7: (decreased length) AB + MO2-b4galt7 ZDB-PUB-191223-18
- bace1: (neuromast increased amount) bace1<mde291/mde291> (AB) ZDB-PUB-130226-1
- bach2a: (has fewer parts of type vascular lymphangioblast) y1Tg + MO1-bach2a ZDB-PUB-200307-2; (lymphatic endothelial cell differentiation decreased occurrence) y1Tg + MO1-bach2a ZDB-PUB-200307-2; (lacks all parts of type thoracic duct) y1Tg + MO1-bach2a ZDB-PUB-200307-2
- bag3: (curved) WT + MO2-bag3 ZDB-PUB-150414-8; (curved) AB/TU + MO2-bag3 ZDB-PUB-110316-36
- bap1: (necrotic) AB + MO1-bap1 ZDB-PUB-100105-30
- bbs1: (curved) WT + MO2-bbs1 ZDB-PUB-131025-1
- bbs4: (curved) WT + MO3-bbs4 ZDB-PUB-170525-8
- bcar1: (lymphangiogenesis decreased process quality) bcar1<u7000/u7000>; hu7135Tg; um13Tg ZDB-PUB-201002-160
- bcl11aa: (morphology) AB + MO2-bcl11aa + MO4-tp53 ZDB-PUB-161007-22; (morphology) AB + MO2-bcl11aa ZDB-PUB-161007-22
- bcl11ab: (morphology) AB + MO1-bcl11ab ZDB-PUB-161007-22; (morphology) AB + MO1-bcl11ab + MO4-tp53 ZDB-PUB-161007-22
- bcl6aa: (curved lateral) WT + MO1-bcl6aa ZDB-PUB-130610-75
- bhmt: (decreased thickness) AB + MO1-bhmt ZDB-PUB-111013-4
- bicc2: (curved dorsal) WT + MO1-bicc2 ZDB-PUB-100427-12
- bin1b: (kinked) AB + MO1-bin1b ZDB-PUB-230720-91; (kinked) AB + MO2-bin1b ZDB-PUB-230720-91; (curved dorsal) AB + MO1-bin1b ZDB-PUB-230720-91; 1 more
- birc2: (degenerate) birc2<hi2026aTg/hi2026aTg> ZDB-PUB-040708-1
- birc5a: (curved dorsal) birc5a<hi1326Tg/hi1326Tg> ZDB-PUB-040708-1
- bloc1s2: (increased amount) bloc1s2<ioz8/ioz8> ZDB-PUB-161011-12
- blockhead: (edematous) blockhead<cm8> ZDB-PUB-040706-5
- blt: (edematous) blt<cm7> ZDB-PUB-040706-5
- bmp1a: (increased curvature) bmp1a<tm317a/tm317a> ZDB-PUB-120410-3
- bmp2b: (curved) WT + MO2-bmp2b ZDB-PUB-160501-3; (malformed) bmp2b<zf3958/zf3958> ZDB-PUB-221105-6
- bmp7a: (rotational curvature) bmp7a<ty68a/ty68a> ZDB-PUB-970210-7; (condensed) WT + MO1-bmp7a ZDB-PUB-040216-28; (condensed) bmp7a<ty68a/ty68a> ZDB-PUB-040216-28
- bnc2: (curved) AB/TL + CRISPR2-bnc2 ZDB-PUB-190507-29; (curved) AB/TL + MO1-bnc2 ZDB-PUB-190507-29; (pigment cell (sensu Vertebrata) decreased amount) bnc2<utr16e1/utr16e1> ZDB-PUB-091215-35; 4 more
- boc: (curved ventral) boc<ty54z/ty54z> ZDB-PUB-101201-47; (curved ventral) WT + MO1-boc ZDB-PUB-101201-47
- bptf: (decreased size) TU + MO2-bptf + MO3-bptf ZDB-PUB-150605-3
- btbd9: (curved dorsal) WT + MO1-btbd9 ZDB-PUB-151109-1
- bysl: (decreased thickness) bysl<hi3351Tg/hi3351Tg> ZDB-PUB-040708-1
- ca10a: (morphology) AB/TL + MO1-ca10a ZDB-PUB-150729-2; (morphology) AB/TL + MO2-ca10a ZDB-PUB-150729-2
- ca10b: (morphology) AB/TL + MO2-ca10b ZDB-PUB-150729-2; (morphology) AB/TL + MO1-ca10b ZDB-PUB-150729-2
- ca14: (melanocyte acidic) ca14<zf3302/zf3302> ZDB-PUB-191112-8
- camk1db: (decreased length) WT + MO1-camk1db ZDB-PUB-111129-20
- camk2n2b: (decreased length) WT + MO1-camk2n2b + MO4-tp53 ZDB-PUB-101011-53
- capza1a: (decreased amount) capza1a<pc55/pc55> (TU) ZDB-PUB-220212-10
- capza1b: (decreased amount) capza1b<pc56/pc56> (TU) ZDB-PUB-220212-10
- casr: (increased curvature) WT + MO1-casr ZDB-PUB-130825-2
- cav1 (caveolin 1): (curved) WT + MO2-cav1 ZDB-PUB-061227-25; (curved) AB + MO4-tp53 + MO6-cav1 ZDB-PUB-100511-22; (curved) AB + MO4-tp53 + MO5-cav1 ZDB-PUB-100511-22; 1 more
- cavin1a: (curved) WT + MO1-cavin1a ZDB-PUB-150903-6; (decreased length) WT + MO1-cavin1a ZDB-PUB-150903-6
- cbsb: (bent) WT + MO2-cbsb ZDB-PUB-180306-5
- cby1: (curved) li1Tg + MO1-cby1 + MO4-tp53 (AB/TL) ZDB-PUB-201120-5; (curved) li1Tg + MO2-cby1 + MO4-tp53 (AB/TL) ZDB-PUB-201120-5
- cc2d1a: (curved) WT + TALEN1-cc2d1a ZDB-PUB-201120-142
- ccbe1: (lymph vasculature aplastic) hu4453Tg + MO1-ccbe1 ZDB-PUB-090319-10
- ccdc136b (coiled-coil domain containing 136b): (posterior region absent) TU + MO1-ccdc136b ZDB-PUB-160802-6
- ccdc28b: (curved) WT + CRISPR1-ccdc28b + CRISPR2-ccdc28b ZDB-PUB-180223-15; (curved) WT + MO3-ccdc28b ZDB-PUB-180223-15
- ccdc40: (curved ventral) ccdc40<to237b/to237b> ZDB-PUB-080124-12
- ccdc57: (kinked) ccdc57<zf4095/zf4095> (AB) ZDB-PUB-230122-6; (curved) ccdc57<zf4095/zf4095> (AB) ZDB-PUB-230122-6; (curved) ccdc57<zf4094/zf4094> (AB) ZDB-PUB-230122-6; 3 more
- ccn1l2 (cellular communication network factor 1, like 2): (spatial pattern) AB + MO1-ccn1l2 ZDB-PUB-190821-7; (spatial pattern) AB + MO2-ccn1l2 ZDB-PUB-190821-7; (bent) s843Tg + MO1-ccn1l2 ZDB-PUB-190821-7; 1 more
- ccnb1: (decreased amount) ccnb1<tu21/+>; ccnb1<zf3075/+> ZDB-PUB-190402-8; (decreased amount) ccnb1<zf3075/zf3075> ZDB-PUB-190402-8
- ccr7: (truncated) WT + MO2-ccr7 ZDB-PUB-121019-8
- cct2: (necrotic) cct2<hi642Tg/hi642Tg> ZDB-PUB-040708-1
- cdc37: (necrotic) cdc37<hi2062Tg/hi2062Tg> ZDB-PUB-040708-1
- cdc6: (increased amount) cdc6<tsu4305/tsu4305> ZDB-PUB-171007-1; (apoptotic process increased occurrence) cdc6<tsu4305/tsu4305> ZDB-PUB-171007-1
- cdh2: (bent) cdh2<hi1389Tg/hi1389Tg> ZDB-PUB-040708-1; (glial cell projection kinked) cdh2<hi3644Tg/hi3644Tg> (AB/TU) ZDB-PUB-100910-14; (glial cell projection disorganized) cdh2<hi3644Tg/hi3644Tg> (AB/TU) ZDB-PUB-100910-14; 4 more
- cdipt: (swollen) cdipt<nt9/nt9> ZDB-PUB-050318-11
- cdk1: (curved dorsal) cdk1<tju1/tju1> (TU) ZDB-PUB-190110-6; (curved dorsal) cdk1<hi3235Tg/hi3235Tg> ZDB-PUB-040708-1; (edematous) cdk1<hi3235Tg/hi3235Tg> ZDB-PUB-040708-1
- cdk20: (kinked) WT + MO1-cdk20 ZDB-PUB-100223-34; (kinked) WT + MO2-cdk20 ZDB-PUB-100223-34
- cdk5rap3 (CDK5 regulatory subunit associated protein 3): (posterior region shortened) AB + MO1-cdk5rap3 ZDB-PUB-151019-7
- cdk9: (cell population proliferation decreased occurrence) WIK + MO3-cdk9 ZDB-PUB-161008-8; (apoptotic process increased occurrence) WIK + MO3-cdk9 ZDB-PUB-161008-8; (curved) WIK + MO3-cdk9 ZDB-PUB-161008-8
- cdkl1: (increased curvature) AB + MO1-cdkl1 ZDB-PUB-110713-71; (decreased length) AB + MO1-cdkl1 ZDB-PUB-110713-71
- cds2 (CDP-diacylglycerol synthase (phosphatidate cytidylyltransferase) 2): (decreased amount) y1Tg + MO2-cds2 ZDB-PUB-200307-18
- cdx1b (caudal type homeobox 1 b): (curved ventral) WT + MO1-cdx1b ZDB-PUB-080226-5
- cdx4: (decreased length) cdx4<hi2092Tg/hi2092Tg> ZDB-PUB-040708-1
- cemip2: (decreased length) cemip2<sk38/sk38> ZDB-PUB-110914-2
- cenpf: (anterior-posterior axis curved) AB/TL + MO2-cenpf ZDB-PUB-170214-231
- cenph (centromere protein H): (curved dorsal) WT + MO1-cenph + MO2-cenph + MO5-tp53 ZDB-PUB-100625-28; (curved dorsal) cenph<tsu055Gt/tsu055Gt> ZDB-PUB-100625-28; (curved) cenph<tsu055Gt/tsu055Gt> ZDB-PUB-100625-28
- cenpl: (decreased thickness) cenpl<hi3505Tg/hi3505Tg> ZDB-PUB-040708-1; (curved dorsal) cenpl<hi3505Tg/hi3505Tg> ZDB-PUB-040708-1
- cenpn: (atrophied) cenpn<hi3634Tg/hi3634Tg> ZDB-PUB-040708-1; (decreased thickness) cenpn<hi3634Tg/hi3634Tg> ZDB-PUB-040708-1
- cenpw: (curved) WT + MO11-tp53 + MO2-cenpw ZDB-PUB-110816-18; (curved) WT + MO1-cenpw ZDB-PUB-110816-18; (curved) WT + MO2-cenpw ZDB-PUB-110816-18
- cep131: (curved) WT + MO1-cep131 ZDB-PUB-170525-8
- cep164: (apoptotic) WT + MO2-cep164 ZDB-PUB-141024-2
- cep192: (anterior region bent) cep192<sa875/sa875> (TL) ZDB-PUB-120207-1
- cep290: (curved ventral) WT + MO1-cep290 ZDB-PUB-150825-47; (increased curvature) cep290<uab18/uab18> (AB) ZDB-PUB-221220-6
- cerkl: (curved) WT + MO1-cerkl ZDB-PUB-130610-81
- cfap298: (curved ventral) cfap298<tj271/tj271> ZDB-PUB-160226-23; (curved ventral) cfap298<tm304/tm304> ZDB-PUB-221202-6; (curved ventral) cfap298<hi3764Tg/hi3764Tg> ZDB-PUB-040708-1; 3 more
- cgnb: (neuromast decreased amount) zf106Tg + MO1-cgnb ZDB-PUB-220524-5; (neuromast hair cell decreased amount) s356tTg + MO1-cgnb ZDB-PUB-220524-5
- chchd10: (decreased area) chchd10<mg2/mg2> (TL) ZDB-PUB-240912-7; (decreased area) chchd10<mg4/mg4> (TL) ZDB-PUB-240912-7
- chd2: (increased curvature) WT + MO1-chd2 ZDB-PUB-131218-5
- chd5: (cell death increased occurrence) WT + MO2-chd5 ZDB-PUB-150621-4
- chd7: (increased amount) TU + MO3-chd7 + MO8-chd7 ZDB-PUB-190507-30; (iridophore absent) TU + MO8-chd7 ZDB-PUB-160716-5; (spatial pattern) ba2Tg + MO8-chd7 ZDB-PUB-160716-5; 1 more
- chl1a: (curled) AB + MO1-chl1a ZDB-PUB-200910-9; (curled) AB + MO3-chl1a ZDB-PUB-200910-9; (curled) AB + MO3-chl1a + MO4-chl1a ZDB-PUB-200910-9
- chm: (edematous) chm<ru848/ru848> ZDB-PUB-090106-39
- chmp2a: (necrotic) chmp2a<hi3512bTg/hi3512bTg> ZDB-PUB-040708-1; (curved ventral) WT + MO1-chmp2a ZDB-PUB-200110-6; (degenerate) chmp2a<hi3512bTg/hi3512bTg> ZDB-PUB-040708-1
- chmp6b: (necrotic) chmp6b<hi3017Tg/hi3017Tg> ZDB-PUB-040708-1
- chrd: (somite decreased size) chrd<ks1/ks1> ZDB-PUB-121220-46; (ventral region increased thickness) chrd<hi2293Tg/hi2293Tg> ZDB-PUB-040708-1; (decreased length) chrd<hi2293Tg/hi2293Tg> ZDB-PUB-040708-1
- chst11: (bent) WT + MO2-chst11 ZDB-PUB-090112-5; (bent) WT + MO1-chst11 ZDB-PUB-090112-5
- chst6: (curved) chst6<ibg2/ibg2> (AB) ZDB-PUB-241207-2; (curved) chst6<ibg1/ibg1> (AB) ZDB-PUB-241207-2; (curved) chst6<ibg3/ibg3> (AB) ZDB-PUB-241207-2
- churc1: (has fewer parts of type somite) WT + MO2-churc1 ZDB-PUB-100105-17
- cited4b: (decreased length) WT + MO1-cited4b + MO2-cited4b ZDB-PUB-130710-38; (decreased thickness) WT + MO1-cited4b + MO2-cited4b ZDB-PUB-130710-38
- clasp1b: (atrophied) clasp1b<hi2820Tg/hi2820Tg> ZDB-PUB-040708-1; (decreased length) clasp1b<hi2820Tg/hi2820Tg> ZDB-PUB-040708-1; (bent) clasp1b<hi2820Tg/hi2820Tg> ZDB-PUB-040708-1; 1 more
- clint1a: (decreased length) clint1a<hi1520Tg/hi1520Tg> ZDB-PUB-040708-1; (decreased size) clint1a<hi1520Tg/hi1520Tg> ZDB-PUB-040708-1; (epidermal cell morphology) zf106Tg + MO1-clint1a ZDB-PUB-180913-26; 1 more
- clrn1: (curved ventral) AB + MO1-clrn1 + MO2-clrn1 + MO3-clrn1 ZDB-PUB-141105-6
- cltca: (necrotic) cltca<hi2462Tg/hi2462Tg> ZDB-PUB-040708-1; (curved dorsal) cltca<ct116aGt/ct116aGt> (AB/TL) ZDB-PUB-111117-23
- cmn (calymmin): (shortened) cmn<dmh16/+> ZDB-PUB-170825-12
- cnot1: (curved ventral) WT + MO1-cnot1 ZDB-PUB-151109-1
- cnot3a: (curved ventral) TU + MO1-cnot3a ZDB-PUB-190625-5
- cnot3b: (curved ventral) TU + MO1-cnot3b ZDB-PUB-190625-5
- cntn2: (thigmotaxis decreased occurrence) cntn2<zou20/zou20> ZDB-PUB-180520-6; (startle response decreased occurrence) cntn2<zou20/zou20> ZDB-PUB-180520-6
- coasy: (decreased thickness) AB + MO1-coasy ZDB-PUB-161129-5
- cobl: (curved ventral) EKW + MO1-cobl ZDB-PUB-101209-18
- cobll1a: (decreased distribution) cobll1a<hn17/hn17> (TU) ZDB-PUB-240503-14
- col1a1a: (shortened) col1a1a<dmh14/+> ZDB-PUB-170825-12; (shortened) col1a1a<dmh13/+> ZDB-PUB-170825-12
- col1a1b: (shortened) col1a1b<dmh29/+> ZDB-PUB-170825-12
- col1a2 (collagen, type I, alpha 2): (curved) col1a2<sa17981/sa17981> ZDB-PUB-180808-7; (shortened) col1a2<dmh15/+> ZDB-PUB-170825-12
- col22a1: (decreased amount) col22a1<zf3608/zf3608> (AB/TU) ZDB-PUB-220315-14; (increased amount) col22a1<zf3608/zf3608> (AB/TU) ZDB-PUB-220315-14; (curved ventral) AB/TU + MO2-col22a1 ZDB-PUB-131119-10
- col2a1a: (shortened) col2a1a<dmh27/+> ZDB-PUB-170825-12
- col6a1: (skeletal muscle organization quality) WT + MO1-col6a1 ZDB-PUB-220108-3; (bent) WT + MO1-col6a1 ZDB-PUB-140524-7; (bent) AB + MO1-col6a1 ZDB-PUB-100330-28
- col6a2 (collagen, type VI, alpha 2): (bent) WT + MO1-col6a2 ZDB-PUB-150913-3
- col6a3: (increased curvature) WT + MO4-col6a3 ZDB-PUB-150526-6; (increased curvature) WT + MO3-col6a3 ZDB-PUB-150526-6
- col6a4a: (bent) WT + MO1-col6a4a ZDB-PUB-150913-3
- col6a4b: (bent) WT + MO1-col6a4b ZDB-PUB-150913-3
- colec12: (morphology) WT + MO2-colec12 ZDB-PUB-111027-18
- copa (coat protein complex I subunit alpha): (decreased length) copa<hi1872Tg/hi1872Tg> ZDB-PUB-040708-1; (melanosome absent) copa<m456/m456> (AB) ZDB-PUB-041008-8; (melanosome absent) WT + MO1-copa ZDB-PUB-041008-8
- copb1: (melanosome absent) copb1<tm285/tm285> ZDB-PUB-041008-8
- copb2: (melanosome absent) copb2<m341/m341> (AB) ZDB-PUB-041008-8
- cpn1: (cell population proliferation decreased occurrence) la116Tg + MO3-cpn1 ZDB-PUB-170514-3
- cpsf1: (decreased thickness) cpsf1<hi2675Tg/hi2675Tg> ZDB-PUB-040708-1; (iridophore decreased amount) cpsf1<zdfI8a12/zdfI8a12> (AB) ZDB-PUB-110221-22; (iridophore decreased amount) cpsf1<zdfI8a12/+>; cpsf1<hi2675Tg/+> ZDB-PUB-110221-22; 2 more
- crcp: (posterior region decreased amount) crcp<hkz8/hkz8> ZDB-PUB-160507-8
- creb3l2: (decreased length) creb3l2<m662/m662> (AB) ZDB-PUB-110713-27
- crip1: (curved dorsal) WT + MO1-crip1 ZDB-PUB-170201-10
- crip2 (cysteine rich protein 2): (decreased length) twu34Tg + MO3-crip2 ZDB-PUB-140516-12; (curved dorsal) twu34Tg + MO3-crip2 ZDB-PUB-140516-12
- crispld2: (truncated) WT + MO3-crispld2 ZDB-PUB-120815-13; (truncated) WT + MO2-crispld2 ZDB-PUB-120815-13; (truncated) WT + MO1-crispld2 ZDB-PUB-120815-13
- cryaba: (curved) WT + MO1-cryaba ZDB-PUB-150414-8
- cryabb: (curved) WT + MO1-cryabb ZDB-PUB-150414-8
- csf1a: (macrophage decreased amount) csf1a<hkz9/hkz9>; hkz15Tg ZDB-PUB-180913-20
- csf1ra: (lacks all parts of type xanthophore) csf1ra<tg17/tg17> ZDB-PUB-970210-33; (melanophore stripe has fewer parts of type melanocyte) csf1ra<tm236b/tm236b> ZDB-PUB-130710-127; (melanophore stripe malformed) csf1ra<tm236b/tm236b> ZDB-PUB-130710-127; 23 more
- csf3r: (neutrophil decreased amount) i114Tg + MO1-csf3r ZDB-PUB-160708-1
- csrp1a: (decreased length) WT + MO1-csrp1a + MO2-csrp1a ZDB-PUB-070629-32
- ctbp2a: (glial cell projection mislocalised) WT + MO6-ctbp2a + MO9-ctbp2a ZDB-PUB-140819-1; (glial cell projection mislocalised) WT + MO9-ctbp2a ZDB-PUB-140819-1; (glial cell projection mislocalised) WT + MO8-ctbp2a ZDB-PUB-140819-1; 2 more
- ctnnb2: (morphology) ctnnb2<p1/p1> ZDB-PUB-100211-28; (decreased size) ctnnb2<p1> ZDB-PUB-121019-8
- ctns: (curved) ctns<sa14661/sa14661> ZDB-PUB-170216-2
- cxcr3.2: (macrophage decreased cellular motility) cxcr3.2<hu6044/hu6044>; gl24Tg; s1999tTg ZDB-PUB-150113-15
- cyld2: (bent) AB + MO1-cyld2 ZDB-PUB-100105-30; (necrotic) AB + MO1-cyld2 ZDB-PUB-100105-30
- dcn: (decreased length) WT + MO1-dcn + MO4-tp53 ZDB-PUB-090217-33; (decreased length) WT + MO2-dcn ZDB-PUB-090217-33; (decreased length) WT + MO1-dcn ZDB-PUB-090217-33
- ddc: (apoptotic) AB/TU + MO1-ddc ZDB-PUB-130903-34
- ddx11: (curved caudal) WT + MO2-ddx11 ZDB-PUB-150620-6; (curved caudal) WT + MO1-ddx11 ZDB-PUB-150620-6
- ddx27: (decreased thickness) ddx27<hi1086aTg/hi1086aTg> ZDB-PUB-040708-1; (decreased length) ddx27<hi1086aTg/hi1086aTg> ZDB-PUB-040708-1
- ddx3xb (DEAD-box helicase 3 X-linked b): (curved ventral) WT + MO1-ddx3xb ZDB-PUB-151109-1
- ddx55: (decreased thickness) ddx55<hi215Tg/hi215Tg> ZDB-PUB-040708-1
- desma: (curved) WT + MO2-desma ZDB-PUB-150414-8
- dharma: (has fewer parts of type notochord cell) dharma<th211/th211> ZDB-PUB-970210-9; (notochord aplastic) dharma<th211/th211> ZDB-PUB-970210-9
- dhfr: (decreased length) WT + MO1-dhfr + MO3-dhfr ZDB-PUB-111129-31
- dhps: (decreased length) AB + MO3-dhps ZDB-PUB-240929-11; (decreased length) AB + MO2-dhps ZDB-PUB-240929-11
- dhx16 (DEAH-box helicase 16): (decreased thickness) dhx16<hi4049Tg/hi4049Tg> ZDB-PUB-040708-1
- dicer1: (increased amount) dicer1<sa9205/sa9205>; ba3Tg ZDB-PUB-190308-12; (increased amount) ba3Tg + MO1-dicer1 ZDB-PUB-190308-12; (neural crest cell increased distribution) dicer1<sa9205/sa9205> ZDB-PUB-190308-12; 2 more
- disc1: (curved) WT + MO1-disc1 ZDB-PUB-081114-9
- dla: (curved dorsal) dla<hi781Tg/hi781Tg> ZDB-PUB-040708-1
- dmap1: (curved ventral) dmap1<hi3721Tg/hi3721Tg> ZDB-PUB-040708-1
- dmd: (neuromuscular junction of myotube spatial pattern) dmd<ta222a/ta222a> ZDB-PUB-240304-9; (apoptotic process increased occurrence) dmd<ta222a/ta222a> ZDB-PUB-210112-8; (reactive oxygen species increased amount) dmd<ta222a/ta222a> ZDB-PUB-210112-8
- dmrt2a: (decreased length) AB + MO1-dmrt2a ZDB-PUB-170510-9; (curved ventral) AB + MO1-dmrt2a ZDB-PUB-170510-9
- dmrt2b: (decreased length) WT + MO2-dmrt2b ZDB-PUB-091005-5; (curved ventral) WT + MO2-dmrt2b ZDB-PUB-091005-5; (curved ventral) WT + MO1-dmrt2b ZDB-PUB-091005-5; 3 more
- dnaaf1: (curved ventral) dnaaf1<tm317b/tm317b> ZDB-PUB-080124-12
- dnaaf11 (dynein axonemal assembly factor 11): (undulate) dnaaf11<hi3308Tg/hi3308Tg> ZDB-PUB-040708-1; (curved ventral) dnaaf11<hi3308Tg/hi3308Tg> ZDB-PUB-130726-12; (curved ventral) dnaaf11<hi3308Tg/hi3308Tg> ZDB-PUB-040708-1; 1 more
- dnaaf19: (anatomical axis curved) WT + MO1-dnaaf19 ZDB-PUB-120516-10; (anatomical axis curved) dnaaf19<tn222a/tn222a> ZDB-PUB-120516-10
- dnaaf6: (curved ventral) dnaaf6<hi1392Tg/hi1392Tg> ZDB-PUB-040708-1
- dnah1: (curved) AB + CRISPR1-dnah1 + CRISPR2-dnah1 + CRISPR3-dnah1 + CRISPR4-dnah1 ZDB-PUB-211217-15
- dnah10: (kinked) dnah10<ut28/ut28> (AB) ZDB-PUB-211217-15; (curved) dnah10<ut28/ut28> (AB) ZDB-PUB-211217-15; (curved) AB + CRISPR2-dnah10 + CRISPR3-dnah10 + CRISPR4-dnah10 + CRISPR5-dnah10 ZDB-PUB-211217-15; 1 more
- dnajb6a: (curved) WT + MO1-dnajb6a ZDB-PUB-150414-8
- dnajb6b: (curved) WT + MO1-dnajb6b ZDB-PUB-150414-8
- dolk: (musculoskeletal movement increased magnitude) dolk<p420/p420> ZDB-PUB-210602-11
- dpep2: (curved ventral) WT + MO1-dpep2 ZDB-PUB-151109-1
- dpm3: (curved ventral) AB + MO2-dpm3 ZDB-PUB-160614-13
- dpy19l1l: (curved ventral) dpy19l1l<hi1073Tg/hi1073Tg> ZDB-PUB-040708-1; (curved lateral) dpy19l1l<hi1073Tg/hi1073Tg> ZDB-PUB-040708-1
- dre-mir-129-2 (microRNA 129-2): (curved) WT + MO2-dre-mir-129-2 ZDB-PUB-120612-8; (curved) WT + MO1-dre-mir-129-2 ZDB-PUB-120612-8
- dre-mir-132-1: (glial cell projection mislocalised) WT + MO1-dre-mir-132-1 ZDB-PUB-140819-1; (glial cell projection mislocalised) mi2001Tg + MO1-dre-mir-132-1 ZDB-PUB-140819-1
- dstyk: (kinked) dstyk<cq75/cq75> (AB) ZDB-PUB-200128-2; (undulate) dstyk<zf3307/zf3307> (AB) ZDB-PUB-200128-2; (kinked) dstyk<zf3307/zf3307> (AB) ZDB-PUB-200128-2; 4 more
- dtwd2: (bent) WT + MO1-dtwd2 ZDB-PUB-151109-1
- dynlt2b: (curved ventral) WT + MO1-dynlt2b + MO4-tp53 ZDB-PUB-170214-174
- dysf: (curved) AB + MO5-dysf ZDB-PUB-120326-2; (curved) AB + MO4-dysf ZDB-PUB-120326-2
- ebna1bp2 (EBNA1 binding protein 2): (decreased thickness) ebna1bp2<hi3625aTg/hi3625aTg> ZDB-PUB-040708-1; (atrophied) ebna1bp2<hi3625aTg/hi3625aTg> ZDB-PUB-040708-1
- ect2: (curved dorsal) ect2<hi3820aTg/hi3820aTg> ZDB-PUB-040708-1
- edar: (bent) edar<dmh3/+> ZDB-PUB-170825-12
- ednraa: (ventral region has extra parts of type melanocyte) ednraa<tj262/tj262> ZDB-PUB-190228-7; (ventral region has extra parts of type pigment cell) ednraa<tj262/tj262> ZDB-PUB-190228-7; (ventral region has extra parts of type melanocyte) WT + MO2-ednraa ZDB-PUB-190228-7; 6 more
- ednrba: (dermis has fewer parts of type iridophore) ednrba<tlf802/tlf802> ZDB-PUB-130710-127; (iridophore mislocalised) ednrba<tlf802/tlf802> ZDB-PUB-130710-127; (melanocyte mislocalised) ednrba<tlf802/tlf802> ZDB-PUB-130710-127; 5 more
- eftud2: (curved dorsal) WT + MO2-eftud2 ZDB-PUB-191207-1
- egfl6: (increased amount) egfl6<zf774/zf774> (AB) ZDB-PUB-161027-4; (curved) AB + MO2-egfl6 ZDB-PUB-150509-8; (curved) AB + MO1-egfl6 ZDB-PUB-150509-8
- egfra: (decreased amount) WT + MO1-egfra ZDB-PUB-190522-1
- egr1 (early growth response 1): (decreased length) AB + MO6-egr1 ZDB-PUB-130222-28
- eif2s3: (necrotic) eif2s3<hi929Tg/hi929Tg> ZDB-PUB-040708-1
- eif3ea: (necrotic) eif3ea<hi2470Tg/hi2470Tg> ZDB-PUB-040708-1
- eif3g: (decreased thickness) eif3g<hi3663Tg/hi3663Tg> ZDB-PUB-040708-1; (atrophied) eif3g<hi3663Tg/hi3663Tg> ZDB-PUB-040708-1
- eif3ha: (bent) AB + MO1-eif3ha ZDB-PUB-100105-30
- eif3hb (eukaryotic translation initiation factor 3, subunit H, b): (bent) AB + MO1-eif3hb ZDB-PUB-100105-30
- eif4a1a: (necrotic) eif4a1a<hi2596Tg/hi2596Tg> ZDB-PUB-040708-1; (decreased thickness) eif4a1a<hi2596Tg/hi2596Tg> ZDB-PUB-040708-1
- elavl4: (decreased amount) elavl4<os55/os55> (AB/TL) ZDB-PUB-171025-5
- elf3: (deformed) AB + MO1-elf3 ZDB-PUB-221118-3; (deformed) AB + MO2-elf3 ZDB-PUB-221118-3
- elmo1: (vasculature development decreased process quality) elmo1<zf3695/zf3695>; y1Tg ZDB-PUB-220726-21
- elna: (lesioned) elna<sa12235/+> ZDB-PUB-230706-52; (lesioned) elna<sa12235/sa12235> ZDB-PUB-230706-52
- elp3: (curved ventral) WT + MO1-elp3 ZDB-PUB-200207-22; (curved ventral) WT + MO2-elp3 ZDB-PUB-200207-22
- emilin1a: (curved) AB + MO1-emilin1a ZDB-PUB-200125-12
- eng: (vasculature decreased amount) eng<mu130/mu130> ZDB-PUB-170523-5; (decreased amount) WT + MO1-eng ZDB-PUB-190509-3; (vasculature decreased amount) eng<mu130/+> ZDB-PUB-170523-5
- eno2: (neuron projection morphology) ml2Tg + MO1-eno2 ZDB-PUB-241016-1
- enosf1: (apoptotic) WT + MO2-enosf1 ZDB-PUB-111011-17; (apoptotic) WT + MO1-enosf1 ZDB-PUB-111011-17
- enox1: (blood circulation decreased occurrence) WT + MO1-enox1 + MO2-enox1 ZDB-PUB-140101-37
- epas1b: (cell population proliferation decreased process quality) as3Tg + MO1-epas1b ZDB-PUB-140708-1
- epg5: (decreased length) epg5<ia31/ia31> ZDB-PUB-190227-20
- erbb3b: (melanophore stripe has fewer parts of type melanocyte) erbb3b<wpr2e2/wpr2e2> ZDB-PUB-080602-12; (has extra parts of type posterior lateral line neuromast) erbb3b<tc288d/tc288d> (AB) ZDB-PUB-970210-20; (melanophore stripe has fewer parts of type melanocyte) erbb3b<t21411/t21411> ZDB-PUB-130211-11; 2 more
- ercc6: (decreased size) AB + MO2-ercc6 ZDB-PUB-150624-6; (malformed) AB + MO2-ercc6 ZDB-PUB-150624-6
- erp44: (curved) WT + MO1-erp44 ZDB-PUB-141022-5
- esco2: (necrotic) esco2<hi2865Tg/hi2865Tg> ZDB-PUB-040708-1; (decreased thickness) esco2<hi2865Tg/hi2865Tg> ZDB-PUB-040708-1
- esr2a: (curved) WT + MO2-esr2a + MO4-tp53 ZDB-PUB-110110-11; (curved) WT + MO2-esr2a ZDB-PUB-110110-11
- esrra: (apoptotic process increased occurrence) WT + MO3-esrra + MO4-esrra ZDB-PUB-151216-21
- etf1b: (curved ventral) WT + MO1-etf1b ZDB-PUB-151109-1
- etsrp: (blood vessel decreased amount) WT + MO1-etsrp ZDB-PUB-200403-219; (blood vessel decreased amount) etsrp<y11/y11> ZDB-PUB-200403-219
- exoc2: (edematous) exoc2<hi96Tg/hi96Tg> ZDB-PUB-991102-1
- exosc2: (bent) exosc2<oi1/oi1> ZDB-PUB-201219-1
- exosc5 (exosome component 5): (decreased length) ku20Tg + CRISPR1-exosc5 ZDB-PUB-200805-1; (decreased length) EKW + CRISPR1-exosc5 ZDB-PUB-200805-1
- ezh2: (decreased amount) ezh2<ul2/ul2> ZDB-PUB-241003-9
- f2: (morphology) WT + MO1-f2 ZDB-PUB-090518-21
- faa: (curved ventral) faa<m249/m249> (AB) ZDB-PUB-970210-18; (curved ventral) faa<m83/m83> (AB) ZDB-PUB-970210-18
- fam53b: (posterior region decreased length) WT + MO1-fam53b + MO4-tp53 ZDB-PUB-140904-4; (posterior region decreased length) WT + MO2-fam53b + MO4-tp53 ZDB-PUB-140904-4
- fars2: (curved) AB + MO1-fars2 ZDB-PUB-210922-11; (curved) AB + MO2-fars2 ZDB-PUB-210922-11
- fbl: (decreased thickness) fbl<hi2581Tg/hi2581Tg> ZDB-PUB-040708-1
- fbn3: (edematous) fbn3<gw1/gw1> (AB) ZDB-PUB-081001-6; (integument distended) fbn3<gw1/gw1> + MO1-fbn2b (AB) ZDB-PUB-081001-6; (edematous) fbn3<gw1/gw1> + MO1-fbn2b (AB) ZDB-PUB-081001-6; 5 more
- fbxl15 (F-box and leucine rich repeat protein 15): (decreased length) TU + MO1-fbxl15 ZDB-PUB-110524-36; (decreased length) TU + MO1-fbxl15 + MO5-tp53 ZDB-PUB-110524-36; (increased curvature) TU + MO1-fbxl15 + MO5-tp53 ZDB-PUB-110524-36; 1 more
- fbxo5: (curved ventral) fbxo5<hi2648Tg/hi2648Tg> ZDB-PUB-090828-20; (decreased thickness) fbxo5<hi2648Tg/hi2648Tg> ZDB-PUB-040708-1; (bent) fbxo5<hi2648Tg/hi2648Tg> ZDB-PUB-040708-1; 1 more
- fer: (nucleate erythrocyte increased amount) AB + MO3-fer ZDB-PUB-171124-4; (increased amount) AB + MO3-fer ZDB-PUB-171124-4
- fer1l6: (shortened) fer1l6<sa16199/sa16199> ZDB-PUB-181206-11; (shortened) WT + MO1-fer1l6 ZDB-PUB-181206-11
- fermt2: (bent) WT + MO1-fermt2 ZDB-PUB-080124-8; (bent) WT + MO2-fermt2 ZDB-PUB-080124-8
- fgf10a (fibroblast growth factor 10a): (increased amount) AB + MO3-fgf10a ZDB-PUB-170214-263
